# Chronic myeloproliferative disorders

Organism: Homo sapiens
Source: Enrichr library Rare Diseases AutoRIF ARCHS4 Predictions
Set type: genes associated with a disease
Resource: https://amp.pharm.mssm.edu/geneshot/

Genes (200):
ABCA7, ACSL1, ADAM8, ADAR, ADCY7, ADGRE5, AKNA, ANAPC2, ANXA11, AP5B1, APOBR, ARAP1, ARHGAP27, ARHGAP30, ARHGAP4, ARHGAP45, ARHGEF1, ARHGEF18, ARHGEF2, ARRB2, BCL3, CHST11, CLASRP, CLCN7, CMTR1,
CORO1A, CRTC2, CSF2RB, CSK, CSNK1G2, CTDSP1, CTSS, CYBA, CYTH1, CYTH4, DCAF15, DENND4B, DNM2, DOCK2, DOK3, EFHD2, EHBP1L1, EHD1, ELF4, ELL, EML3, FBRS, FCGRT, FGR, FMNL1,
FURIN, GAK, GMIP, GNAI2, GPSM3, GRK2, GRK6, GRN, HCK, HCLS1, HELZ2, HLA-A, HLA-B, HLA-E, IGF2R, IL10RA, IL17RA, IL4R, ISY1-RAB43, ITGAX, KDM2A, KHNYN, KLF13, LAPTM5, LCP1,
LENG8, LGALS9, LILRB2, LILRB3, LITAF, LRCH4, LRP10, LSP1, LYN, MAN2B1, MAP3K11, MAP3K3, MAPKAPK2, MCL1, MGAT1, MLLT6, MOGS, MSN, MYH9, MYO1F, MYO1G, MYO9B, NADK, NBEAL2, NCF1,
NCF2, NCKAP1L, NFKB2, NLRC5, NOD2, NUCB1, OGFR, OSCAR, PACS1, PACSIN2, PARP10, PARVG, PBX2, PIK3AP1, PIK3CD, PIK3R5, PILRA, PLCB2, PLEKHM2, PLEKHO2, PNPLA6, PPM1M, PPP1R18, PPP1R9B, PPP6R1,
PRKCD, PRMT2IP, PTK2B, PTPN6, RAB35, RAPGEF1, RASSF5, RELB, RELT, REXO1, RHOG, RIN3, RNF19B, RPS6KA1, RXRA, SBNO2, SECTM1, SEPTIN9, SF1, SH3BP1, SHKBP1, SIGLEC9, SIPA1, SLC15A3, SMAP2,
SPI1, STAT5A, STAT5B, STAT6, STK40, STX11, STXBP2, SUN2, TAP1, TBC1D2B, TCIRG1, TEP1, TFE3, TFEB, TGFB1, TGOLN2, THEMIS2, TLN1, TLR2, TLR8, TMC6, TMEM127, TMEM259, TNFAIP2, TNFRSF14,
TNFRSF1B, TNIP1, TRAPPC10, TRAPPC14, TRIM25, TYK2, TYMP, UNC13D, UNC93B1, UPF1, USF2, VASP, VSIR, WAS, WDR81, WDTC1, WIPF1, XAB2, XPO6, ZDHHC18, ZDHHC5, ZNF592, ZNF710, ZNF865, ZYX
